Organism: Homo sapiens
Source: Alliance of Genome Resources disease annotations
Evidence codes: IAGP association of genotype and phenotype

Associated genes (1):
- FANCI: implicated, IAGP PMID:17452773; IAGP

Disease: Fanconi anemia complementation group I
A Fanconi anemia that has material basis in homozygous or compound heterozygous mutation in the FANCI gene on chromosome 15q26.
Identifier: DOID:0111091
Synonyms: FANCI; FANCI-related disorder
Parent terms: is a autosomal recessive disease; is a Fanconi anemia
